GO term: platelet-derived growth factor binding
Species: Bos taurus
Database: Gene Ontology annotations
Description: Binding to platelet-derived growth factor.
Identifier: GO:0048407
Synonyms: PDGF binding
Parent terms: is a growth factor binding
Aspect: molecular function
Evidence codes: IBA biological aspect of ancestor; IEA electronic annotation

Genes annotated directly (5):
- COL1A1 (collagen type I alpha 1 chain): enables, IEA
- COL2A1 (collagen type II alpha 1 chain): enables, IEA
- COL5A1 (collagen type V alpha 1 chain): enables, IEA
- PDGFRA (platelet derived growth factor receptor alpha): enables, IBA
- PDGFRB (platelet derived growth factor receptor beta): enables, IBA; IEA
